microRNA set: phosphatidylethanolamine binding (GO:0008429)
Species: Homo sapiens
Database: miEAA, GO Annotations indirect mature

microRNAs (185):
hsa-miR-21-5p, hsa-miR-124-3p, hsa-miR-6501-5p, hsa-miR-548ar-5p, hsa-miR-4740-3p, hsa-let-7e-5p, hsa-miR-92a-3p, hsa-miR-6858-5p, hsa-miR-548ay-5p, hsa-miR-3199, hsa-miR-181b-5p, hsa-miR-548ad-5p, hsa-miR-504-3p, hsa-miR-367-5p, hsa-miR-548d-5p, hsa-miR-548e-3p, hsa-miR-1269b, hsa-miR-30e-3p, hsa-miR-1976, hsa-miR-4689, hsa-miR-624-5p, hsa-miR-4430, hsa-miR-759, hsa-miR-27b-3p, hsa-miR-148b-3p,
hsa-miR-548ab, hsa-miR-378e, hsa-miR-1288-3p, hsa-miR-378b, hsa-miR-362-3p, hsa-miR-548a-3p, hsa-miR-378a-3p, hsa-miR-3144-5p, hsa-miR-194-3p, hsa-miR-27a-3p, hsa-miR-4436a, hsa-miR-30c-5p, hsa-miR-4667-3p, hsa-miR-5586-3p, hsa-miR-3941, hsa-miR-548i, hsa-miR-603, hsa-miR-548k, hsa-miR-370-3p, hsa-miR-548ae-5p, hsa-miR-375-3p, hsa-miR-559, hsa-miR-3654, hsa-miR-365b-5p, hsa-miR-548ak,
hsa-miR-4469, hsa-miR-6810-5p, hsa-miR-128-3p, hsa-miR-4466, hsa-miR-378f, hsa-miR-122-5p, hsa-miR-298, hsa-miR-514a-5p, hsa-miR-30d-3p, hsa-miR-5590-3p, hsa-miR-6823-5p, hsa-miR-181c-5p, hsa-miR-3664-5p, hsa-miR-660-3p, hsa-miR-1296-3p, hsa-miR-4330, hsa-miR-548aq-5p, hsa-miR-4423-5p, hsa-miR-365a-5p, hsa-miR-548az-3p, hsa-miR-6768-3p, hsa-miR-548au-5p, hsa-miR-4418, hsa-miR-5004-5p, hsa-miR-378i,
hsa-miR-193a-3p, hsa-miR-4287, hsa-miR-548f-3p, hsa-miR-155-5p, hsa-miR-548w, hsa-miR-4722-3p, hsa-miR-103a-2-5p, hsa-miR-548am-5p, hsa-miR-19b-3p, hsa-miR-8054, hsa-miR-548as-5p, hsa-miR-5000-3p, hsa-miR-509-3-5p, hsa-miR-9-5p, hsa-miR-181d-5p, hsa-miR-296-3p, hsa-miR-548f-5p, hsa-miR-8057, hsa-miR-7150, hsa-miR-548j-5p, hsa-miR-27a-5p, hsa-miR-142-5p, hsa-miR-378h, hsa-miR-491-5p, hsa-miR-7151-3p,
hsa-miR-548aj-5p, hsa-miR-5698, hsa-miR-1245b-3p, hsa-miR-1468-3p, hsa-miR-1269a, hsa-miR-1267, hsa-miR-548y, hsa-miR-6727-3p, hsa-miR-181a-5p, hsa-miR-4755-3p, hsa-miR-1470, hsa-miR-539-5p, hsa-miR-3191-3p, hsa-miR-548g-3p, hsa-miR-4284, hsa-miR-548o-3p, hsa-miR-1323, hsa-miR-107, hsa-miR-4652-5p, hsa-miR-1224-5p, hsa-miR-548bb-5p, hsa-miR-224-5p, hsa-miR-4753-5p, hsa-miR-3135b, hsa-miR-571,
hsa-miR-3915, hsa-miR-6499-3p, hsa-miR-4672, hsa-miR-548a-5p, hsa-miR-34a-5p, hsa-miR-665, hsa-miR-548ar-3p, hsa-miR-6893-3p, hsa-miR-551b-5p, hsa-miR-548ap-5p, hsa-miR-6875-3p, hsa-miR-20a-3p, hsa-miR-4778-3p, hsa-miR-548b-5p, hsa-miR-30a-3p, hsa-miR-4515, hsa-miR-4484, hsa-miR-744-3p, hsa-miR-193b-3p, hsa-miR-548g-5p, hsa-miR-548l, hsa-miR-1-3p, hsa-miR-548h-5p, hsa-miR-24-3p, hsa-miR-222-3p,
hsa-miR-8052, hsa-miR-548aw, hsa-miR-548x-5p, hsa-miR-4751, hsa-miR-378c, hsa-miR-548an, hsa-miR-6747-3p, hsa-miR-10b-5p, hsa-miR-509-5p, hsa-miR-3652, hsa-miR-378d, hsa-miR-6847-5p, hsa-miR-4685-3p, hsa-miR-3174, hsa-miR-374a-5p, hsa-miR-8485, hsa-miR-335-5p, hsa-miR-675-5p, hsa-miR-3158-5p, hsa-miR-3171, hsa-miR-422a, hsa-miR-548o-5p, hsa-miR-6757-3p, hsa-miR-19a-3p, hsa-miR-548av-5p,
hsa-miR-329-3p, hsa-miR-4438, hsa-miR-1236-5p, hsa-miR-6778-3p, hsa-miR-4740-5p, hsa-miR-548c-5p, hsa-miR-340-5p, hsa-miR-4765, hsa-miR-4282, hsa-miR-143-5p
